interleukin-10-mediated signaling pathway
Bos taurus, Gene Ontology annotations

The series of molecular signals initiated by interleukin-10 binding to its receptor on the surface of a target cell, and ending with the regulation of a downstream cellular process, e.g. transcription.

Identifier: GO:0140105
Synonyms: IL-10-mediated signaling pathway; interleukin-10-mediated signalling pathway
Parent terms: is a cytokine-mediated signaling pathway
Aspect: biological process
Evidence codes: IBA biological aspect of ancestor; IEA electronic annotation; ISS sequence or structural similarity

Genes annotated directly (1):
- IL10 (interleukin 10): involved in, IEA; ISS; IBA

Genes annotated directly: involved in, IEA (4):
- IL10RB (interleukin 10 receptor subunit beta)
- IL10RA (interleukin 10 receptor subunit alpha)
- STAT3 (signal transducer and activator of transcription 3)
- TYK2 (tyrosine kinase 2)
